Gene group: Mitochondrial complex ii (succinate dehydrogenase) subunits (MCII-SDH)
Species: Drosophila melanogaster
Database: FlyBase gene groups
Identifier: FBgg0000485
Parent terms: subgroup of Ch-ch oxidoreductases, quinone as acceptor (OXRCHCHQ); subgroup of Oxidative phosphorylation functional groups (OXPHOS)

Members (7):
SdhA, SdhAL, SdhB, SdhBL, SdhC, SdhCL, SdhD
